# familial erythrocytosis 1

Organism: Homo sapiens
Source: Alliance of Genome Resources disease annotations
Evidence codes: IAGP association of genotype and phenotype

A primary polycythemia that has material basis in mutation in the gene encoding the erythropoietin receptor. It is characterized by increased serum red blood cell mass and hemoglobin concentration, hypersensitivity of erythroid progenitors to EPO, and low serum levels of EPO.

Associated genes (3):
- EPOR (erythropoietin receptor): implicated, IAGP PMID:11929803; IAGP PMID:8506290; IAGP PMID:9192789; 1 more
- JAK2 (Janus kinase 2): implicated, IAGP
- SH2B3 (SH2B adaptor protein 3): implicated, IAGP

Shown not to apply (1):
- EPOR : not implicated, IAGP PMID:9394420

Identifier: DOID:0060652
Synonyms: autosomal dominant benign erythrocytosis; benign familial polycythemia; congenital erythrocytosis; ECYT1; hereditary erythrocytosis; PFCP
Parent terms: is a autosomal dominant disease; is a primary polycythemia
